Organism: Danio rerio
Source: Alliance of Genome Resources curated wild-type expression (part 1 of 2)
Aspect: zebrafish anatomy

Genes expressed here (646):
- chd7: (Segmentation:1-4 somites, RNA in situ) PMID:22363697; (Segmentation:14-19 somites, RNA in situ) PMID:22363697; 4 more
- lbr: (Segmentation:10-13 somites, RNA in situ); (Segmentation:14-19 somites, RNA in situ); 2 more
- sox11b (SRY-box transcription factor 11b): (Segmentation:14-19 somites, RNA in situ) PMID:10741422
- ier2b: (Segmentation:1-4 somites, RNA in situ) PMID:23922899
- hoxb1b: (Segmentation:10-13 somites, RNA in situ); (Segmentation:1-4 somites, RNA in situ); 4 more
- ptgs1: (Segmentation:14-19 somites, RNA in situ) PMID:15576635
- cd99l2: (Segmentation:10-13 somites, RNA in situ); (Segmentation:5-9 somites, RNA in situ); 1 more
- wls: (Segmentation:10-13 somites, RNA in situ) PMID:20652957; (Segmentation:10-13 somites, RNA in situ); 4 more
- strn3: (Pharyngula:Prim-5, RNA in situ)
- hoxc13b: (Segmentation:26+ somites, RNA in situ); (Pharyngula:Prim-5, RNA in situ) PMID:38241378; 4 more
- atr: (Segmentation:5-9 somites, RNA in situ) PMID:26908596; (Segmentation:1-4 somites, RNA in situ) PMID:26908596
- myd88: (Pharyngula:Prim-5, RNA in situ) PMID:19218482
- fignl1: (Gastrula:Bud, RNA in situ) PMID:29535193
- msx1a: (Segmentation:10-13 somites, RNA in situ); (Segmentation:1-4 somites, RNA in situ); 2 more
- hoxa13a: (Segmentation:14-19 somites, RNA in situ) PMID:33154036; (Pharyngula:Prim-5, RNA in situ) PMID:38241378
- pinx1: (Segmentation:1-4 somites, RNA in situ); (Segmentation:5-9 somites, RNA in situ); 1 more
- emx3: (Segmentation:14-19 somites, RNA in situ)
- etsrp: (Segmentation:14-19 somites, RNA in situ) PMID:27411634
- hes6: (Segmentation:5-9 somites, RNA in situ) PMID:24663100; (Segmentation:10-13 somites, RNA in situ) PMID:24663100; 6 more
- bbs5: (Segmentation:14-19 somites, RNA in situ)
- msx2b: (Segmentation:14-19 somites, RNA in situ) PMID:7768177; (Segmentation:5-9 somites, RNA in situ) PMID:7768177; 1 more
- ved: (Segmentation:26+ somites, RNA in situ); (Segmentation:20-25 somites, RNA in situ); 2 more
- lpp: (Gastrula:Bud, RNA in situ) PMID:18582857
- tgfb1a (transforming growth factor, beta 1a): (Segmentation:26+ somites, RNA in situ); (Segmentation:20-25 somites, RNA in situ); 2 more
- gbx2: (Pharyngula:Prim-5, RNA in situ) PMID:29787751
- rdh8a: (Segmentation:14-19 somites, RNA in situ)
- id2a: (Segmentation:10-13 somites, RNA in situ) PMID:16252281
- tacc2: (Segmentation:1-4 somites, RNA in situ); (Segmentation:5-9 somites, RNA in situ); 1 more
- sb:cb412: (Segmentation:5-9 somites, RNA in situ); (Segmentation:14-19 somites, RNA in situ); 2 more
- nol4lb: (Segmentation:14-19 somites, RNA in situ) PMID:26934290
- myh9a: (Segmentation:14-19 somites, RNA in situ) PMID:25446029; (Segmentation:20-25 somites, RNA in situ) PMID:25446029
- snx8a: (Segmentation:14-19 somites, RNA in situ)
- setb: (Pharyngula:Prim-5, RNA in situ) PMID:27754889
- bty: (Segmentation:1-4 somites, RNA in situ) PMID:15890331; (Segmentation:5-9 somites, RNA in situ) PMID:15890331
- her4.2: (Segmentation:5-9 somites, RNA in situ); (Segmentation:14-19 somites, RNA in situ); 2 more
- cdx4: (Pharyngula:Prim-5, RNA in situ); (Segmentation:26+ somites, RNA in situ); 16 more
- large2 (LARGE xylosyl- and glucuronyltransferase 2): (Segmentation:14-19 somites, RNA in situ) PMID:18632251; (Gastrula:Bud, RNA in situ) PMID:18632251
- tgfb3: (Pharyngula:Prim-5, RNA in situ) PMID:25603803
- col11a1a: (Segmentation:14-19 somites, RNA in situ)
- smarcc1a: (Segmentation:10-13 somites, RNA in situ) PMID:28753627
- capsla: (Segmentation:10-13 somites, expression assay) PMID:25417113; (Segmentation:14-19 somites, RNA in situ)
- id:ibd5122: (Pharyngula:Prim-5, RNA in situ)
- npas4l: (Gastrula:Bud, RNA in situ) PMID:27411634; (Segmentation:14-19 somites, RNA in situ) PMID:27411634
- skia: (Pharyngula:Prim-5, RNA in situ)
- bmp16: (Pharyngula:Prim-5, RNA in situ) PMID:19951429
- crabp2b: (Pharyngula:Prim-5, RNA in situ) PMID:22619388; (Segmentation:10-13 somites, RNA in situ) PMID:22619388
- lgmn: (Segmentation:5-9 somites, RNA in situ); (Segmentation:1-4 somites, RNA in situ); 1 more
- bmp4 (bone morphogenetic protein 4): (Segmentation:5-9 somites, RNA in situ) PMID:16569702; (Segmentation:5-9 somites, RNA in situ) PMID:14660439; 15 more
- smad9: (Segmentation:5-9 somites, RNA in situ); (Segmentation:10-13 somites, RNA in situ); 1 more
- lmo4la: (Pharyngula:Prim-5, RNA in situ); (Segmentation:5-9 somites, RNA in situ) PMID:14516683
- sb:cb101: (Segmentation:14-19 somites, RNA in situ)
- brd2a: (Segmentation:14-19 somites, RNA in situ) PMID:18402692
- sema3aa: (Segmentation:14-19 somites, RNA in situ) PMID:10386838; (Pharyngula:Prim-5, RNA in situ) PMID:10386838; 2 more
- trim33: (Segmentation:10-13 somites, RNA in situ); (Segmentation:5-9 somites, RNA in situ); 1 more
- spns2: (Segmentation:14-19 somites, RNA in situ) PMID:19074308
- abcc6a: (Segmentation:5-9 somites, RNA in situ) PMID:20596085
- adcyap1a: (Segmentation:14-19 somites, RNA in situ) PMID:12483690
- mapk7: (Pharyngula:Prim-5, RNA in situ) PMID:16774848
- ccnd1: (Segmentation:1-4 somites, RNA in situ); (Segmentation:10-13 somites, RNA in situ); 2 more
- crabp2a: (Pharyngula:Prim-5, RNA in situ) PMID:22619388; (Segmentation:1-4 somites, RNA in situ); 4 more
- hoxa9a: (Segmentation:10-13 somites, RNA in situ) PMID:16457800; (Segmentation:10-13 somites, RNA in situ) PMID:18046332
- tdp2b: (Segmentation:5-9 somites, RNA in situ) PMID:18039968
- smo: (Gastrula:Bud, RNA in situ) PMID:11493557; (Segmentation:10-13 somites, RNA in situ) PMID:11493557
- mllt3: (Segmentation:10-13 somites, RNA in situ); (Segmentation:5-9 somites, RNA in situ); 4 more
- id:ibd5084: (Pharyngula:Prim-5, RNA in situ); (Segmentation:14-19 somites, RNA in situ); 1 more
- etv5b: (Segmentation:20-25 somites, RNA in situ); (Pharyngula:Prim-5, RNA in situ); 4 more
- msx1b: (Segmentation:14-19 somites, RNA in situ) PMID:7768177; (Segmentation:14-19 somites, RNA in situ) PMID:10375503; 1 more
- fn1a: (Segmentation:1-4 somites, RNA in situ) PMID:15809039; (Segmentation:1-4 somites, RNA in situ) PMID:15809040; 8 more
- irf2bp2a: (Pharyngula:Prim-5, RNA in situ); (Segmentation:20-25 somites, RNA in situ); 1 more
- rrm1: (Segmentation:10-13 somites, RNA in situ); (Segmentation:5-9 somites, RNA in situ); 1 more
- peli1b: (Segmentation:14-19 somites, RNA in situ) PMID:30716445
- dhrs3b: (Segmentation:14-19 somites, RNA in situ)
- id:ibd1043: (Pharyngula:Prim-5, RNA in situ)
- mnx2b (motor neuron and pancreas homeobox 2b): (Segmentation:20-25 somites, RNA in situ) PMID:15063174
- smarcd3b: (Gastrula:Bud, RNA in situ) PMID:17210915
- alpl: (Segmentation:10-13 somites, RNA in situ) PMID:32770041; (Segmentation:5-9 somites, RNA in situ) PMID:32770041
- her15.1: (Segmentation:5-9 somites, RNA in situ); (Gastrula:Bud, RNA in situ) PMID:17274976; 8 more
- ptmab: (Segmentation:20-25 somites, RNA in situ) PMID:18351673
- pcbp3: (Segmentation:5-9 somites, RNA in situ) PMID:32007595
- gid8b: (Segmentation:14-19 somites, RNA in situ); (Segmentation:1-4 somites, RNA in situ); 2 more
- sulf1: (Segmentation:14-19 somites, RNA in situ) PMID:23583585; (Segmentation:14-19 somites, RNA in situ) PMID:20981828; 1 more
- apoeb: (Segmentation:14-19 somites, RNA in situ); (Segmentation:14-19 somites, RNA in situ) PMID:25633982; 2 more
- phc2a: (Segmentation:26+ somites, RNA in situ); (Segmentation:14-19 somites, RNA in situ); 3 more
- esrrga: (Segmentation:1-4 somites, RNA in situ); (Segmentation:5-9 somites, RNA in situ); 5 more
- cnpy1: (Segmentation:5-9 somites, RNA in situ) PMID:21628557; (Pharyngula:Prim-5, RNA in situ) PMID:16488878
- her4.5: (Segmentation:14-19 somites, RNA in situ); (Segmentation:5-9 somites, RNA in situ); 2 more
- metrn: (Segmentation:14-19 somites, RNA in situ); (Segmentation:5-9 somites, RNA in situ)
- ext1b: (Pharyngula:Prim-5, RNA in situ) PMID:15614771; (Segmentation:14-19 somites, RNA in situ) PMID:15614771
- dlx5a: (Segmentation:10-13 somites, RNA in situ) PMID:30889190; (Segmentation:14-19 somites, RNA in situ) PMID:17258191; 1 more
- tbx18 (T-box transcription factor 18): (Pharyngula:Prim-5, RNA in situ); (Segmentation:26+ somites, RNA in situ); 1 more
- sb:cb134: (Segmentation:10-13 somites, RNA in situ); (Segmentation:5-9 somites, RNA in situ); 1 more
- sox5 (SRY-box transcription factor 5): (Pharyngula:Prim-5, RNA in situ); (Segmentation:14-19 somites, RNA in situ); 2 more
- szl: (Segmentation:14-19 somites, RNA in situ); (Segmentation:1-4 somites, RNA in situ); 2 more
- si:ch211-285f17.1: (Pharyngula:Prim-5, RNA in situ)
- epha2a: (Segmentation:14-19 somites, RNA in situ)
- ephb4a: (Segmentation:1-4 somites, RNA in situ); (Segmentation:5-9 somites, RNA in situ); 1 more
- has2: (Segmentation:14-19 somites, RNA in situ); (Segmentation:20-25 somites, RNA in situ); 2 more
- dusp5: (Segmentation:14-19 somites, RNA in situ) PMID:15827125
- ptpro: (Segmentation:14-19 somites, RNA in situ) PMID:23361036
- cyp1a: (Segmentation:14-19 somites, RNA in situ)
- ttpa (tocopherol (alpha) transfer protein): (Pharyngula:Prim-5, RNA in situ) PMID:23077608
- orc1: (Segmentation:1-4 somites, RNA in situ) PMID:30696958; (Segmentation:5-9 somites, RNA in situ) PMID:30696958
- nt5dc2: (Segmentation:14-19 somites, RNA in situ); (Segmentation:5-9 somites, RNA in situ); 2 more
- hoxc4a: (Segmentation:14-19 somites, RNA in situ)
- tbx2b: (Segmentation:5-9 somites, RNA in situ) PMID:10664151
- lmbr1l: (Segmentation:1-4 somites, RNA in situ); (Segmentation:14-19 somites, RNA in situ); 5 more
- nkx1-2a: (Segmentation:10-13 somites, RNA in situ); (Segmentation:5-9 somites, RNA in situ); 2 more
- tll1: (Gastrula:Bud, RNA in situ) PMID:10375503; (Segmentation:5-9 somites, RNA in situ) PMID:10375503
- dennd5b: (Segmentation:26+ somites, RNA in situ) PMID:40996562; (Segmentation:14-19 somites, RNA in situ) PMID:40996562; 2 more
- dld: (Segmentation:14-19 somites, RNA in situ) PMID:21654806; (Segmentation:10-13 somites, RNA in situ) PMID:16701985; 4 more
- mpped2: (Segmentation:10-13 somites, RNA in situ) PMID:15820136
- hspb1: (Segmentation:14-19 somites, RNA in situ)
- kcnn3: (Segmentation:5-9 somites, RNA in situ) PMID:33728688
- hoxc11b: (Segmentation:26+ somites, RNA in situ); (Pharyngula:Prim-5, RNA in situ); 2 more
- pcsk5b (proprotein convertase subtilisin/kexin type 5b): (Segmentation:14-19 somites, RNA in situ) PMID:20882679
- si:ch211-51a6.2: (Segmentation:10-13 somites, expression assay) PMID:25417113
- dlc: (Segmentation:14-19 somites, RNA in situ); (Segmentation:14-19 somites, RNA in situ) PMID:21654806; 15 more
- wu:fc18c07 (wu:fc18c07): (Pharyngula:Prim-5, RNA in situ)
- eif4ebp3l: (Segmentation:5-9 somites, RNA in situ); (Segmentation:10-13 somites, RNA in situ); 1 more
- sb:eu538: (Segmentation:14-19 somites, RNA in situ); (Segmentation:5-9 somites, RNA in situ); 2 more
- twist1a: (Pharyngula:Prim-5, RNA in situ) PMID:19565261; (Pharyngula:Prim-5, RNA in situ) PMID:17929053; 3 more
- esrra: (Segmentation:14-19 somites, RNA in situ)
- eve1 (even-skipped-like1): (Pharyngula:Prim-5, RNA in situ) PMID:7905819; (Pharyngula:Prim-5, RNA in situ) PMID:15772132; 33 more
- aif1l: (Segmentation:1-4 somites, RNA in situ); (Segmentation:5-9 somites, RNA in situ); 1 more
- flrt3: (Segmentation:14-19 somites, RNA in situ)
- kdm5ba (lysine demethylase 5Ba): (Pharyngula:Prim-5, RNA in situ)
- sp9: (Segmentation:14-19 somites, RNA in situ) PMID:17258191
- mnx1: (Segmentation:20-25 somites, RNA in situ) PMID:15063174; (Pharyngula:Prim-5, RNA in situ) PMID:15063174
- bicra: (Segmentation:10-13 somites, RNA in situ); (Segmentation:1-4 somites, RNA in situ); 1 more
- nt5c2l1: (Segmentation:20-25 somites, RNA in situ); (Pharyngula:Prim-5, RNA in situ)
- fgf3: (Segmentation:5-9 somites, RNA in situ) PMID:15708563; (Segmentation:5-9 somites, RNA in situ); 5 more
- fras1: (Segmentation:20-25 somites, RNA in situ) PMID:31527654
- nort: (Segmentation:1-4 somites, RNA in situ) PMID:17085079
- sb:cb449: (Segmentation:1-4 somites, RNA in situ); (Segmentation:10-13 somites, RNA in situ); 1 more
- dand5: (Gastrula:Bud, RNA in situ) PMID:29769531; (Pharyngula:Prim-5, RT-PCR) PMID:22687244; 2 more
- luzp1: (Segmentation:14-19 somites, RNA in situ); (Segmentation:10-13 somites, RNA in situ); 2 more
- etv5a: (Segmentation:14-19 somites, RNA in situ)
- prickle2b: (Segmentation:14-19 somites, RNA in situ); (Segmentation:5-9 somites, RNA in situ); 2 more
- tbxtb: (Segmentation:20-25 somites, RNA in situ) PMID:18606146; (Segmentation:14-19 somites, RNA in situ) PMID:18606146; 1 more
- bmper: (Gastrula:Bud, RNA in situ) PMID:16439480
- bmp7a: (Pharyngula:Prim-5, RNA in situ) PMID:10662635; (Segmentation:10-13 somites, RNA in situ) PMID:35372349; 1 more
- heyl: (Segmentation:14-19 somites, RNA in situ)
- ambra1b: (Gastrula:Bud, RNA in situ) PMID:23348054
- fibinb: (Segmentation:5-9 somites, RNA in situ) PMID:17196583; (Pharyngula:Prim-5, RNA in situ) PMID:17196583; 1 more
- fgf8a: (Segmentation:10-13 somites, RNA in situ) PMID:17708537; (Segmentation:10-13 somites, RNA in situ) PMID:33811086; 28 more
- memo1: (Segmentation:14-19 somites, RNA in situ)
- hoxd12a (homeobox D12a): (Segmentation:20-25 somites, RNA in situ); (Segmentation:20-25 somites, RNA in situ) PMID:26335559; 4 more
- sp5l: (Segmentation:10-13 somites, RNA in situ) PMID:32623786; (Segmentation:10-13 somites, RNA in situ) PMID:24462977
- tshz3b: (Segmentation:20-25 somites, RNA in situ) PMID:20108322
- tbx6: (Pharyngula:Prim-5, RNA in situ); (Segmentation:20-25 somites, RNA in situ) PMID:22890044; 2 more
- lratb.1: (Gastrula:Bud, RNA in situ) PMID:17098734; (Segmentation:5-9 somites, RNA in situ) PMID:17098734; 5 more
- spry2 (sprouty RTK signaling antagonist 2): (Segmentation:5-9 somites, RNA in situ) PMID:24008197; (Gastrula:Bud, RNA in situ) PMID:24008197
- ccnf: (Segmentation:10-13 somites, RNA in situ); (Segmentation:5-9 somites, RNA in situ); 1 more
- ptprk: (Segmentation:1-4 somites, RNA in situ); (Segmentation:10-13 somites, RNA in situ); 1 more
- pcna: (Segmentation:14-19 somites, RNA in situ)
- ets1: (Segmentation:14-19 somites, RNA in situ)
- hey2 (hes related family bHLH transcription factor with YRPW motif 2): (Segmentation:1-4 somites, RNA in situ); (Segmentation:5-9 somites, RNA in situ); 1 more
- lbx2: (Segmentation:14-19 somites, RNA in situ) PMID:22077099
- myl9a: (Segmentation:14-19 somites, RNA in situ)
- mcm2: (Gastrula:Bud, RNA in situ) PMID:30329080; (Segmentation:1-4 somites, RNA in situ) PMID:30329080; 1 more
- dcn: (Segmentation:5-9 somites, RNA in situ) PMID:19211552
- dusp6 (dual specificity phosphatase 6): (Segmentation:5-9 somites, RNA in situ) PMID:17576618; (Segmentation:26+ somites, RNA in situ) PMID:15347431; 1 more
- osr1: (Segmentation:14-19 somites, RNA in situ) PMID:18787069
- rnf111: (Gastrula:Bud, RNA in situ) PMID:25619648
- stmn1a: (Segmentation:5-9 somites, RNA in situ); (Segmentation:1-4 somites, RNA in situ); 1 more
- nrp2b (neuropilin 2b): (Segmentation:14-19 somites, RNA in situ); (Pharyngula:Prim-5, RNA in situ); 3 more
- depdc7a: (Segmentation:10-13 somites, RNA in situ); (Segmentation:5-9 somites, RNA in situ); 2 more
- sf3b2: (Segmentation:14-19 somites, RNA in situ); (Gastrula:Bud, RNA in situ); 1 more
- hoxa13b: (Pharyngula:Prim-5, RNA in situ) PMID:38241378; (Pharyngula:Prim-5, RNA in situ); 3 more
- enc3: (Segmentation:10-13 somites, RNA in situ); (Gastrula:Bud, RNA in situ) PMID:23201577; 6 more
- lzts2a: (Segmentation:10-13 somites, RNA in situ) PMID:22057270
- smarcad1a: (Segmentation:20-25 somites, RNA in situ) PMID:34296799; (Segmentation:10-13 somites, RNA in situ) PMID:34296799
- smyd1b: (Pharyngula:Prim-5, RNA in situ) PMID:17048253
- myog: (Segmentation:14-19 somites, RNA in situ)
- id3: (Segmentation:14-19 somites, RNA in situ)
- gli1: (Segmentation:5-9 somites, RNA in situ) PMID:12620981
- bmp2b: (Gastrula:Bud, RNA in situ) PMID:17727832; (Gastrula:Bud, RNA in situ) PMID:15708563; 2 more
- eef2b: (Segmentation:14-19 somites, RNA in situ) PMID:18300156; (Segmentation:14-19 somites, RNA in situ) PMID:16525935; 2 more
- rxrga: (Segmentation:5-9 somites, RNA in situ) PMID:15889082
- rarga: (Segmentation:1-4 somites, RNA in situ); (Segmentation:5-9 somites, RNA in situ); 11 more
- hoxc6b: (Segmentation:14-19 somites, RNA in situ)
- hoxb6b: (Segmentation:14-19 somites, RNA in situ)
- ywhaz: (Segmentation:14-19 somites, RNA in situ) PMID:17127101
- cnp (2',3'-cyclic nucleotide 3' phosphodiesterase): (Segmentation:5-9 somites, RNA in situ); (Segmentation:10-13 somites, RNA in situ); 1 more
- gnai2b: (Segmentation:10-13 somites, RNA in situ); (Segmentation:1-4 somites, RNA in situ); 1 more
- fgf24: (Segmentation:14-19 somites, RNA in situ) PMID:17258191
- rreb1a: (Segmentation:20-25 somites, RNA in situ)
- gata4: (Segmentation:10-13 somites, RNA in situ) PMID:15013808
- notch1a: (Segmentation:5-9 somites, RNA in situ) PMID:9425132; (Segmentation:5-9 somites, RNA in situ) PMID:15766754; 1 more
- dact2: (Segmentation:10-13 somites, RNA in situ) PMID:15539487; (Gastrula:Bud, RNA in situ) PMID:39570288; 1 more
- shdb: (Segmentation:14-19 somites, RNA in situ)
- tlcd5a: (Segmentation:20-25 somites, RNA in situ); (Pharyngula:Prim-5, RNA in situ)
- lpar1: (Segmentation:14-19 somites, RNA in situ) PMID:18606866; (Pharyngula:Prim-5, RNA in situ) PMID:18606866; 1 more
- dnhd1 (dynein heavy chain domain 1): (Pharyngula:Prim-5, RNA in situ) PMID:36459505
- wnt7ba: (Segmentation:14-19 somites, RNA in situ) PMID:21300182
- plekhg4 (pleckstrin homology and RhoGEF domain containing G4): (Segmentation:20-25 somites, RNA in situ)
- fndc3a: (Segmentation:14-19 somites, RNA in situ) PMID:31527654; (Segmentation:10-13 somites, RNA in situ) PMID:31527654
- kcnn2: (Segmentation:5-9 somites, RNA in situ) PMID:33728688
- pcdh8.1: (Segmentation:20-25 somites, RNA in situ) PMID:22890044; (Pharyngula:Prim-5, RNA in situ) PMID:23246591; 5 more
- smad3a (SMAD family member 3a): (Segmentation:14-19 somites, RNA in situ) PMID:21159776
- meox1: (Pharyngula:Prim-5, RNA in situ)
- cpa6: (Segmentation:26+ somites, RNA in situ) PMID:20885977; (Segmentation:20-25 somites, RNA in situ) PMID:20885977; 1 more
- znf703: (Segmentation:5-9 somites, RNA in situ) PMID:26327644; (Segmentation:14-19 somites, RNA in situ) PMID:26327644; 1 more
- sb:cb176: (Segmentation:10-13 somites, RNA in situ); (Segmentation:5-9 somites, RNA in situ); 2 more
- fosl1a: (Pharyngula:Prim-5, RNA in situ) PMID:36077499
- aldh18a1: (Segmentation:20-25 somites, RNA in situ); (Segmentation:14-19 somites, RNA in situ); 1 more
- im:7140684 (im:7140684): (Segmentation:1-4 somites, RNA in situ); (Segmentation:20-25 somites, RNA in situ); 5 more
- noc3l: (Segmentation:10-13 somites, RNA in situ); (Segmentation:1-4 somites, RNA in situ); 1 more
- fanca: (Segmentation:1-4 somites, RNA in situ) PMID:19101574; (Gastrula:Bud, RNA in situ) PMID:19101574; 1 more
- elovl1b (ELOVL fatty acid elongase 1b): (Pharyngula:Prim-5, RNA in situ); (Segmentation:20-25 somites, RNA in situ); 1 more
- cmtm6: (Segmentation:1-4 somites, RNA in situ); (Segmentation:14-19 somites, RNA in situ); 2 more
- fzd10 (frizzled class receptor 10): (Segmentation:5-9 somites, RNA in situ); (Segmentation:14-19 somites, RNA in situ); 4 more
- mir196d: (Pharyngula:Prim-5, RNA in situ) PMID:21787766
- camk2a: (Segmentation:10-13 somites, RNA in situ) PMID:20630945
- wu:fb23h02: (Pharyngula:Prim-5, RNA in situ)
- id:ibd2031: (Pharyngula:Prim-5, RNA in situ)
- rargb: (Pharyngula:Prim-5, RNA in situ); (Pharyngula:Prim-5, RNA in situ) PMID:17195188; 8 more
- kdm7aa: (Segmentation:14-19 somites, RNA in situ); (Segmentation:10-13 somites, RNA in situ); 3 more
- npnta (nephronectin a): (Pharyngula:Prim-5, RNA in situ) PMID:21937601
- cxcr4a: (Segmentation:10-13 somites, RNA in situ) PMID:11731248
- fgf10b: (Segmentation:5-9 somites, RNA in situ) PMID:24677486; (Segmentation:1-4 somites, RNA in situ) PMID:24677486
- pmp22b: (Pharyngula:Prim-5, RNA in situ); (Segmentation:14-19 somites, RNA in situ)
- smarcad1b (SNF2 related chromatin remodeling ATPase with DExD box 1b): (Segmentation:10-13 somites, RNA in situ) PMID:34296799; (Segmentation:20-25 somites, RNA in situ) PMID:34296799
- zfp36l1a: (Segmentation:1-4 somites, RNA in situ); (Segmentation:14-19 somites, RNA in situ); 2 more
- ypel3: (Segmentation:10-13 somites, RNA in situ); (Segmentation:1-4 somites, RNA in situ); 1 more
- rbms3 (RNA binding motif, single stranded interacting protein): (Pharyngula:Prim-5, RNA in situ) PMID:23091072; (Segmentation:10-13 somites, RNA in situ) PMID:23091072
- sulf2b: (Segmentation:20-25 somites, RNA in situ) PMID:20981828
- hoxb5a: (Segmentation:20-25 somites, RNA in situ) PMID:26335559; (Segmentation:10-13 somites, RNA in situ) PMID:9799433; 2 more
- dmxl2: (Segmentation:5-9 somites, RNA in situ) PMID:24802872; (Segmentation:10-13 somites, RNA in situ) PMID:24802872; 1 more
- kdm7ab (lysine demethylase 7A b): (Pharyngula:Prim-5, RNA in situ) PMID:20194436
- sox11a: (Segmentation:14-19 somites, RNA in situ) PMID:10741422; (Gastrula:Bud, RNA in situ)
- pax2a: (Segmentation:10-13 somites, RNA in situ) PMID:17727832; (Segmentation:5-9 somites, RNA in situ) PMID:15623803
- socs4: (Segmentation:14-19 somites, RNA in situ) PMID:35204004
- mir196a-2: (Pharyngula:Prim-5, RNA in situ) PMID:21288128; (Pharyngula:Prim-5, RNA in situ) PMID:21787766
- plk1: (Pharyngula:Prim-5, RNA in situ) PMID:20553902
- her7: (Segmentation:10-13 somites, RNA in situ) PMID:21901784; (Segmentation:10-13 somites, RNA in situ); 11 more
- sb:cb652: (Segmentation:1-4 somites, RNA in situ); (Segmentation:14-19 somites, RNA in situ); 2 more
- kdrl (kinase insert domain receptor like): (Segmentation:20-25 somites, RNA in situ) PMID:9053314; (Pharyngula:Prim-5, RNA in situ) PMID:9053314; 1 more
- id:ibd5045: (Pharyngula:Prim-5, RNA in situ)
- axin2: (Segmentation:14-19 somites, RNA in situ); (Pharyngula:Prim-5, RNA in situ) PMID:28392072; 6 more
- pard6gb: (Pharyngula:Prim-5, RNA in situ)
- hoxd11a: (Segmentation:10-13 somites, RNA in situ); (Segmentation:1-4 somites, RNA in situ); 5 more
- ptmaa (prothymosin alpha a): (Segmentation:20-25 somites, RNA in situ) PMID:18351673
- dnmt1: (Pharyngula:Prim-5, RNA in situ) PMID:9986732
- akap12b: (Pharyngula:Prim-5, RNA in situ)
- gdf6a: (Segmentation:14-19 somites, RNA in situ) PMID:7734395
- hoxc11a: (Segmentation:10-13 somites, RNA in situ); (Segmentation:5-9 somites, RNA in situ); 5 more
- nfatc1: (Pharyngula:Prim-5, RNA in situ) PMID:22119054
- rhoab: (Gastrula:Bud, RNA in situ) PMID:16019189
- plekhh1: (Segmentation:14-19 somites, RNA in situ) PMID:17065323
- zic2a: (Segmentation:10-13 somites, RNA in situ) PMID:11748837
- npm1a: (Segmentation:14-19 somites, RNA in situ)
- vegfd: (Pharyngula:Prim-5, RNA in situ) PMID:25006126; (Pharyngula:Prim-5, RNA in situ) PMID:24269955; 2 more
- gdf11: (Segmentation:10-13 somites, RNA in situ) PMID:20692249; (Gastrula:Bud, RNA in situ) PMID:20692249; 2 more
- anos1b (anosmin 1b): (Segmentation:26+ somites, RNA in situ) PMID:10585565; (Segmentation:20-25 somites, RNA in situ) PMID:10585565
- irf6: (Gastrula:Bud, RNA in situ) PMID:15939375
- id:ibd1125: (Segmentation:14-19 somites, RNA in situ); (Pharyngula:Prim-5, RNA in situ)
- esrp2: (Segmentation:20-25 somites, RNA in situ) PMID:29180615
- sqstm1: (Segmentation:14-19 somites, RNA in situ)
- hoxb7a: (Segmentation:10-13 somites, RNA in situ) PMID:16457800; (Segmentation:10-13 somites, RNA in situ) PMID:18046332; 2 more
- greb1: (Segmentation:20-25 somites, RNA in situ); (Segmentation:20-25 somites, RNA in situ) PMID:28606834; 8 more
- rxrab: (Pharyngula:Prim-5, RNA in situ) PMID:17195188; (Pharyngula:Prim-5, RNA in situ); 5 more
- sall4 (spalt-like transcription factor 4): (Segmentation:14-19 somites, RNA in situ); (Segmentation:5-9 somites, RNA in situ); 2 more
- clstn1: (Segmentation:5-9 somites, RNA in situ); (Segmentation:10-13 somites, RNA in situ); 1 more
- helb: (Segmentation:1-4 somites, RNA in situ); (Segmentation:10-13 somites, RNA in situ); 2 more
- atic: (Segmentation:1-4 somites, RNA in situ); (Segmentation:5-9 somites, RNA in situ); 2 more
- ywhae1: (Segmentation:14-19 somites, RNA in situ) PMID:17127101
- emilin1b: (Segmentation:14-19 somites, RNA in situ) PMID:18095348
- id:ibd2247: (Pharyngula:Prim-5, RNA in situ)
- homeza (homeobox and leucine zipper encoding a): (Segmentation:14-19 somites, RNA in situ); (Segmentation:5-9 somites, RNA in situ); 2 more
- sp7: (Segmentation:10-13 somites, RNA in situ); (Segmentation:5-9 somites, RNA in situ); 1 more
- smc1a: (Segmentation:20-25 somites, RNA in situ) PMID:26206533
- hmcn2: (Segmentation:14-19 somites, RNA in situ); (Segmentation:20-25 somites, RNA in situ) PMID:31527654
- noto: (Segmentation:5-9 somites, RNA in situ) PMID:18419805; (Segmentation:14-19 somites, RNA in situ) PMID:12397116
- sema3d: (Segmentation:20-25 somites, RNA in situ); (Segmentation:26+ somites, RNA in situ); 2 more
- crabp1b: (Pharyngula:Prim-5, RNA in situ) PMID:16008556
- id1: (Pharyngula:Prim-5, RNA in situ); (Segmentation:1-4 somites, RNA in situ); 3 more
- adam8a: (Segmentation:14-19 somites, RNA in situ); (Segmentation:10-13 somites, RNA in situ); 2 more
- gata1a: (Segmentation:10-13 somites, RNA in situ) PMID:17727832
- ism1: (Segmentation:14-19 somites, RNA in situ) PMID:33367974; (Pharyngula:Prim-5, RNA in situ) PMID:33367974; 2 more
- msgn1: (Segmentation:5-9 somites, RNA in situ); (Segmentation:10-13 somites, RNA in situ); 8 more
- zgc:66433: (Segmentation:14-19 somites, RNA in situ); (Segmentation:10-13 somites, RNA in situ); 2 more
- rbm24b: (Gastrula:Bud, RNA in situ) PMID:25170925
- crabp1a (cellular retinoic acid binding protein 1a): (Pharyngula:Prim-5, RNA in situ) PMID:16008556
- ventx: (Gastrula:Bud, RNA in situ) PMID:10926766; (Segmentation:20-25 somites, RNA in situ) PMID:10926766
- id:ibd5104: (Pharyngula:Prim-5, RNA in situ); (Segmentation:5-9 somites, RNA in situ)
- st3gal2: (Pharyngula:Prim-5, RNA in situ) PMID:25534026; (Segmentation:14-19 somites, RNA in situ) PMID:25534026; 1 more
- raraa: (Segmentation:10-13 somites, RNA in situ); (Segmentation:5-9 somites, RNA in situ); 10 more
- fgfr1b: (Pharyngula:Prim-5, RNA in situ) PMID:19733072
- her12: (Segmentation:14-19 somites, RNA in situ); (Segmentation:10-13 somites, RNA in situ); 3 more
- syne2b: (Segmentation:14-19 somites, RNA in situ) PMID:34222245
- bambia: (Segmentation:10-13 somites, RNA in situ); (Segmentation:5-9 somites, RNA in situ); 2 more
- dusp4: (Segmentation:14-19 somites, RNA in situ)
- ier2a: (Segmentation:1-4 somites, RNA in situ) PMID:19164561; (Segmentation:5-9 somites, RNA in situ) PMID:19164561
- grk3: (Segmentation:5-9 somites, RNA in situ) PMID:18815277
- fosl2: (Pharyngula:Prim-5, RNA in situ) PMID:36077499; (Segmentation:5-9 somites, RNA in situ) PMID:36077499
- id:ibd5116: (Pharyngula:Prim-5, RNA in situ); (Segmentation:20-25 somites, RNA in situ)
- tgfb2: (Segmentation:10-13 somites, RNA in situ); (Segmentation:10-13 somites, RNA in situ) PMID:27499523; 1 more
- sb:cb170: (Segmentation:10-13 somites, RNA in situ); (Segmentation:5-9 somites, RNA in situ); 1 more
- si:ch211-222l21.1: (Pharyngula:Prim-5, RNA in situ); (Segmentation:20-25 somites, RNA in situ); 2 more
- her4.1: (Segmentation:5-9 somites, RNA in situ) PMID:17134690; (Segmentation:1-4 somites, RNA in situ) PMID:17085079
- bmpr2a: (Segmentation:20-25 somites, RNA in situ) PMID:18222420
- tmem230b (transmembrane protein 230b): (Segmentation:20-25 somites, RNA in situ) PMID:28542953
- trip11: (Pharyngula:Prim-5, RNA in situ); (Segmentation:20-25 somites, RNA in situ); 1 more
- rxrba: (Segmentation:5-9 somites, RNA in situ) PMID:15889082
- kif26ab: (Segmentation:10-13 somites, RNA in situ); (Segmentation:5-9 somites, RNA in situ); 1 more
- im:7141212: (Segmentation:14-19 somites, RNA in situ); (Segmentation:5-9 somites, RNA in situ); 2 more
- nudt4a: (Segmentation:10-13 somites, RNA in situ); (Segmentation:5-9 somites, RNA in situ); 1 more
- kcnn1b: (Segmentation:5-9 somites, RNA in situ) PMID:33728688
- lrrc17 (leucine rich repeat containing 17): (Segmentation:14-19 somites, RNA in situ)
- efemp2b: (Pharyngula:Prim-5, RNA in situ)
- sort1a: (Segmentation:10-13 somites, RNA in situ); (Segmentation:1-4 somites, RNA in situ); 2 more
- ext1a: (Segmentation:1-4 somites, RNA in situ) PMID:15614771
- im:7136316: (Segmentation:14-19 somites, RNA in situ)
- six1b (SIX homeobox 1b): (Segmentation:14-19 somites, RNA in situ) PMID:18789916
- rxraa: (Segmentation:14-19 somites, RNA in situ); (Segmentation:14-19 somites, RNA in situ) PMID:17195188; 2 more
- ywhaba: (Segmentation:14-19 somites, RNA in situ) PMID:17127101
- ddit4: (Segmentation:5-9 somites, RNA in situ) PMID:23300740; (Pharyngula:Prim-5, RNA in situ); 4 more
- foxd5: (Segmentation:14-19 somites, RNA in situ) PMID:9683740; (Segmentation:14-19 somites, RNA in situ) PMID:19818746; 5 more
- arl4aa (ARF like GTPase 4Aa): (Segmentation:14-19 somites, RNA in situ) PMID:32220330
- prickle1b: (Segmentation:5-9 somites, RNA in situ); (Segmentation:1-4 somites, RNA in situ); 2 more
- fn1b (fibronectin 1b): (Segmentation:5-9 somites, RNA in situ); (Segmentation:14-19 somites, RNA in situ); 3 more
- kiaa0319: (Segmentation:10-13 somites, RNA in situ) PMID:30950042; (Segmentation:1-4 somites, RNA in situ) PMID:30950042; 2 more
- lef1: (Segmentation:10-13 somites, RNA in situ) PMID:10446273; (Segmentation:5-9 somites, RNA in situ) PMID:10446273
- ywhae2: (Segmentation:14-19 somites, RNA in situ) PMID:17127101
- chsy3: (Pharyngula:Prim-5, RNA in situ) PMID:23703795
- foxa2: (Segmentation:10-13 somites, RNA in situ) PMID:7687227; (Segmentation:5-9 somites, RNA in situ) PMID:7687227
- nkd2a: (Pharyngula:Prim-5, RNA in situ) PMID:17689523; (Segmentation:10-13 somites, RNA in situ) PMID:20858476; 1 more
- bmpr2b: (Segmentation:10-13 somites, RNA in situ) PMID:18222420; (Segmentation:20-25 somites, RNA in situ) PMID:18222420; 1 more
- cars1: (Segmentation:20-25 somites, RNA in situ); (Segmentation:26+ somites, RNA in situ); 1 more

Structure: tail bud
Identifier: ZFA:0000077
Synonyms: tailbud
Parent terms: is a anatomical entity; is a embryonic structure
Child terms with annotated genes: Kupffer's vesicle (211); chordo neural hinge (51)
